Organism: Drosophila melanogaster
Source: Alliance of Genome Resources disease annotations
Evidence codes: IEA electronic annotation

Associated genes (1):
- Atpalpha (Na pump alpha subunit): implicated via orthology, IEA based on ATP1A2 (Hsa)

Disease: developmental and epileptic encephalopathy 98
A developmental and epileptic encephalopathy characterized by onset of seizures in the first decade associated with variable global developmental delay that has material basis in heterozygous mutation in the ATP1A2 gene on chromosome 1q23.
Identifier: DOID:0070384
Synonyms: DEE98; early infantile epileptic encephalopathy 98
Parent terms: is a autosomal dominant disease; is a developmental and epileptic encephalopathy
